Organism: Homo sapiens
Source: Harmonizome dataset Rummagene Transcription Factor Associations 2026
Set type: transcription factor
Association: gene-transcription factor associations from automated text-mining of biomedical literature
Measurement: association by text-mining

Genes (25):
ADGRD1, ADORA3, C3AR1, C5AR1, CACNA1I, CCR1, CCR5, CD86, CSF1R, CX3CR1, CYBB, EGFR, FGFR2, FZD2, GABRD, GNA15, ID4, IL18, IRAK4, ITGB2, LPAR3, LYN, P2RY12, PYCARD, TLR1

Set: PMC12243447-VDE-36-401-s004.xlsx-Sheet1-CREB_signalling_in_neurons_CREB1
Study: PMC12243447
